GO term: heat shock protein binding
Species: Arabidopsis thaliana
Database: Gene Ontology annotations
Description: Binding to a heat shock protein, a protein synthesized or activated in response to heat shock.
Identifier: GO:0031072
Parent terms: is a protein binding
Child terms with annotated genes: Hsp70 protein binding (13); Hsp90 protein binding (10)
Aspect: molecular function
Evidence codes: IBA biological aspect of ancestor; IEA electronic annotation; IPI physical interaction

Genes annotated directly (1):
- HSBP (heat shock factor binding protein): enables, IPI with HSF1 PMID:20388662

Genes annotated directly: enables, IBA (14):
- AT3G09440 (Heat shock protein 70 (Hsp 70) family protein)
- BIP1 (heat shock protein 70 (Hsp 70) family protein)
- BIP2 (Heat shock protein 70 (Hsp 70) family protein)
- BIP3 (Heat shock protein 70 (Hsp 70) family protein)
- cpHsc70-1 (chloroplast heat shock protein 70-1)
- cpHsc70-2 (chloroplast heat shock protein 70-2)
- ERD2
- HSC70-1 (heat shock cognate protein 70-1)
- HSP70 (heat shock protein 70)
- Hsp70-2 (Heat shock protein 70 (Hsp 70) family protein)
- Hsp70b (heat shock protein 70B)
- HSP70T-2 (heat-shock protein 70T-2)
- mtHsc70-1 (mitochondrial heat shock protein 70-1)
- MTHSC70-2 (mitochondrial HSO70 2)

Genes annotated directly: enables, IEA (8):
AT1G80030, AT2G22360, AT3G17830, AT4G39960, ATJ1, GFA2, J2, J3

Further genes annotated to more specific terms (20):
- PBS2 (cysteine and histidine-rich domain-containing protein RAR1)
- Hop1 (stress-inducible protein)
- ATERDJ3B (DNAJ heat shock family protein)
- TPR2
- TPR1
- AT5G06110 (DnaJ and myb-like DNA-binding domain-containing protein)
- TDX (tetraticopeptide domain-containing thioredoxin)
- AT3G03773 (HSP20-like chaperones superfamily protein)
- PFD6 (prefoldin 6)
- Hop3 (stress-inducible protein)
- Hop2 (stress-inducible protein)
- AT4G02450 (HSP20-like chaperones superfamily protein)
- AT5G49060 (DnaJ heat shock amino-terminal domain protein (DUF1977))
- HIP1 (HSP70-interacting protein 1)
- Fes1A (Fes1A)
- AIP3 (ABI3-interacting protein 3)
- AT3G11450 (DnaJ and Myb-like DNA-binding domain-containing protein)
- maMYB (Duplicated homeodomain-like superfamily protein)
- AT5G05750 (DNAJ heat shock N-terminal domain-containing protein)
- AT3G57340 (DnaJ heat shock amino-terminal domain protein (DUF1977))
